JURL-MK1
Homo sapiens, Enrichr library DepMap CRISPR GeneDependency CellLines 2023

Set type: genes whose CRISPR knockout reduces the fitness of a cancer cell line
Resource: https://depmap.org/

Genes (543):
AARS2, ABHD15, ABL1, ACSL3, ACSL4, ACTR5, ADSS2, AKIRIN1, ALAD, ALAS1, ANKRD49, ANKRD65, ANXA13, AP1M1, AP3B1, APH1A, ARID2, ARL8B, ARPC2, ASCC3, ATAD2, ATIC, ATP1B3, ATP23, ATRX,
AURKAIP1, AVPR1A, AZIN1, BCR, BCS1L, BECN1, BRD1, BRPF1, BTAF1, CAB39, CAD, CAND1, CARM1, CASC3, CBFB, CCDC137, CCDC51, CCDC6, CCNF, CDCA3, CDIN1, CDK13, CDK6, CDS2, CELF2,
CEP43, CEP55, CEP85, CERS2, CFAP410, CHD8, CITED2, CLCC1, CLDN19, CMIP, CNOT11, CNOT6L, CNOT9, COA3, COA5, COA6, COA7, COASY, COG2, COG4, COG7, COQ10B, COQ2, COX10, COX11,
COX16, COX19, COX4I1, COX5B, COX6B1, COX6C, CS, CSDE1, CSH2, CSTF2, CTDSP1, CXXC1, CYB5B, CYC1, DAP, DARS2, DAZAP1, DDX1, DDX28, DHODH, DHX29, DHX30, DLD, DLST, DMAC1,
DMXL1, DNAAF5, DNAJA1, DNAJB6, DNLZ, DOLK, DOT1L, DPPA5, DPY30, DRAP1, DROSHA, DUSP3, EARS2, EDF1, EED, EFR3A, EHMT2, EIF3K, EIF3L, EIF5B, ELF2, ELOA, ELOF1, ELOVL1, EMC1,
EMC4, EMC6, ENO1, EPC1, EPOP, ERAL1, ETS2, EXOC8, EZH2, FAM117A, FAM229A, FAM50A, FARS2, FASTKD5, FBXO11, FDFT1, FDX1, FGFBP3, FIS1, FLCN, FOXK1, FOXO1, FPGS, GAB2, GALE,
GART, GATA1, GATAD2A, GATB, GATC, GCN1, GCSH, GET1, GFI1, GFM1, GIGYF2, GLS, GMNN, GOLGA6B, GOLGA8R, GOT2, GPS2, GTPBP2, H1-2, H1-4, H1-5, H2BC26, HAP1, HAPSTR1, HARS2,
HCCS, HDAC7, HEMK2, HES1, HEXIM1, HHEX, HIF1AN, HIGD2A, HMBS, HSD17B10, HSD17B12, HSP90AB1, HTT, HUS1, IDH3A, IMPDH2, ING5, INPPL1, INTS10, INTS15, IPMK, IPPK, IREB2, ISCA1, ITPK1,
JMJD6, JTB, KAT7, KATNB1, KCNJ9, KCTD10, KCTD5, KDM1A, KDSR, KEAP1, KIAA2013, KIF14, KIF2C, KIFBP, KLF16, KMT2C, KMT5B, KPNA4, KRAS, KRTAP10-9, KRTAP9-6, LAGE3, LAMTOR1, LAMTOR4, LARP1,
LARS2, LDB1, LENG8, LIAS, LIG1, LMO2, LSM12, LSM14A, MAEA, MALSU1, MARCKSL1, MBD2, MBNL1, MBTD1, MCMBP, MED10, MED19, MED23, MED24, MEN1, METTL1, METTL17, METTL5, MEX3A, MIEN1,
MIOS, MIPEP, MKLN1, MLX, MMGT1, MRPL12, MRPL13, MRPL14, MRPL16, MRPL17, MRPL18, MRPL19, MRPL2, MRPL28, MRPL3, MRPL40, MRPL46, MRPL48, MRPL50, MRPL51, MRPL58, MRPL9, MRPS17, MRPS18B, MRPS18C,
MRPS25, MRPS26, MRPS28, MRPS30, MRPS35, MRPS6, MRPS7, MRPS9, MSI2, MSL1, MT1F, MTERF3, MTF1, MTF2, MTHFD1, MTMR9, MTSS1, MYB, MYBL2, MYBPHL, MYO9B, NAA30, NAA35, NAMPT, NARS2,
NDE1, NDUFA1, NDUFA13, NDUFA2, NDUFA6, NDUFA8, NDUFAF3, NDUFB11, NDUFB4, NDUFB6, NDUFB8, NDUFC1, NDUFS2, NDUFS3, NDUFS7, NDUFV1, NFATC2IP, NFYA, NIPBL, NISCH, NMNAT1, NOA1, NOL4L, NPB, NPHS1,
NR2C2AP, NSMCE1, NSUN4, NUDT16L1, NUP188, NXT1, OR4N2, OR6C6, PABIR1, PAGR1, PAK2, PARS2, PAXIP1, PBRM1, PBX2, PCM1, PDSS1, PDSS2, PET117, PEX1, PEX19, PEX6, PEX7, PFAS, PGM3,
PGP, PGRMC2, PHF6, PI4KB, PIK3R4, PIM1, PMVK, PNKP, POLG, POLG2, POLR2M, POM121, PPA2, PPCDC, PPP1R1A, PPP6C, PRDX2, PROCA1, PRORP, PRPF39, PRUNE1, PSMG1, PSTK, PTAR1, PTBP1,
PTCD1, PTDSS1, PTP4A2, QRSL1, RAB10, RAB11A, RAB11FIP4, RAB14, RAB6A, RAB7A, RABIF, RAF1, RARS2, RBFA, RBM12, RBM15, RBM18, RBSN, RC3H1, RCOR1, RELA, REM1, REV1, RFK, RGP1,
RHOA, RILP, RIMBP3, RIN1, RMI2, RNASEH2A, RNASEH2C, RNF139, RNF40, RPIA, RPRD1B, RPRD2, RPUSD4, RRAGA, RRAGC, RSPH9, RUNX1, S100A14, SAMD4B, SCAF1, SCAF8, SCO1, SCO2, SCYL1, SDHA,
SDHAF2, SDHB, SEPHS2, SEPSECS, SETD1B, SETD5, SH3BP5L, SHC1, SHLD2, SIGLEC11, SIRT7, SLC20A1, SLC25A38, SLC25A51, SLC2A1, SLC4A7, SLC7A1, SLF1, SMARCA4, SMARCD1, SMCHD1, SMG8, SOS1, SP1, SPNS1,
SQLE, SREBF1, SREK1, SRSF5, SSBP1, SSX5, STAG2, STAT5B, STK11, STOX1, STRIP1, STX4, STXBP3, SUZ12, SYNCRIP, SZT2, TAF3, TAF4, TAFAZZIN, TAL1, TDG, TEDC2, TFAP2A, TFAP4, TFB1M,
TGFBR1, THRAP3, TKFC, TKT, TLE3, TMEM41B, TMX2, TOR2A, TOX4, TRIM28, TRIM61, TRIP4, TRIR, TRMT10C, TRMT6, TRMT61A, TRNAU1AP, TRUB2, TSC2, TSEN34, TSFM, TSLIG3B, TSPYL1, TUBA3C, TUBD1,
TUBG2, TWNK, TXNRD1, TYW2, UBA5, UBE2V1, UBE2Z, UCK2, UMPS, UQCC1, UQCR10, UQCR11, UQCRB, UQCRQ, USP18, VPS16, VPS29, VPS39, VPS45, VPS4A, VPS52, VPS53, WAC, WAPL, WARS2,
WASHC5, WDR37, WNT7A, XRCC2, YTHDF2, ZBTB7A, ZC3HC1, ZEB2, ZFC3H1, ZFP36L2, ZFPM1, ZMYND8, ZNF143, ZNF217, ZNF506, ZNF687, ZNHIT1, ZXDC
